DCTN6 (Homo sapiens): relations recorded in curated interaction databases

DCTN6 interacts with AATK (IntAct/BioGRID) [PMID 35384245]; ABRA (BioGRID) [PMID 33961781]; ACTR10 (IntAct/BioGRID) [PMID 28514442, 33961781]; ACTR1A (IntAct/BioGRID) [PMID 20360068, 28514442, 33961781]; ACTR1B (IntAct/BioGRID) [PMID 26186194, 28514442, 33961781]; AKR7A2 (BioGRID) [PMID 33961781]; APP (BioGRID) [PMID 21832049]; AVIL (IntAct/BioGRID) [PMID 28514442, 33961781]; BMERB1 (IntAct/BioGRID) [PMID 28514442, 33961781]; C4BPB (IntAct/BioGRID) [PMID 26186194, 28514442, 33961781]; CALML3 (BioGRID) [PMID 33961781]; CAPZA1 (BioGRID) [PMID 33961781]; CAPZA2 (IntAct/BioGRID) [PMID 26186194, 26496610, 28514442, 33961781]; CAPZB (BioGRID) [PMID 26344197, 33961781, 35271311]; CCDC102B (IntAct/BioGRID) [PMID 28514442]; CCDC120 (IntAct/BioGRID) [PMID 28514442, 33961781]; CCL19 (BioGRID) [PMID 33961781]; CCL4 (BioGRID) [PMID 33961781]; CCL4L1 (BioGRID) [PMID 33961781]; CCL4L2 (BioGRID) [PMID 33961781]; CDK1 (BioGRID) [PMID 23455152]; CPVL (BioGRID) [PMID 33961781]; CSPP1 (IntAct/BioGRID) [PMID 26186194, 28514442]; CXCL14 (BioGRID) [PMID 33961781]; DCTN1 (IntAct/BioGRID) [PMID 26638075, 27173435, 28514442, 33961781].
DCTN6 interacts with DCTN2 (IntAct/BioGRID) [PMID 26186194, 27173435, 28514442, 33961781]; DCTN3 (IntAct/BioGRID) [PMID 28514442, 33961781]; DCTN4 (IntAct/BioGRID) [PMID 26344197, 28514442, 33961781]; DCTN5 (IntAct/BioGRID) [PMID 26344197, 28514442, 33961781]; DEFB127 (IntAct/BioGRID) [PMID 28514442, 33961781]; DYNC1I2 (BioGRID) [PMID 28718761]; ERRFI1 (BioGRID) [PMID 20351267]; FOXA1 (BioGRID) [PMID 30572598]; GPS2 (IntAct/BioGRID) [PMID 26186194, 28514442, 33961781]; GSN (BioGRID) [PMID 33961781]; HSPB2 (IntAct/BioGRID) [PMID 26465331]; IL17B (BioGRID) [PMID 33961781]; INAVA (IntAct/BioGRID) [PMID 28514442, 33961781]; KLC3 (BioGRID) [PMID 33961781]; KLHL2 (IntAct/BioGRID) [PMID 28514442, 33961781]; MAPK8IP3 (IntAct/BioGRID) [PMID 28514442, 33961781]; MAPRE1 (BioGRID) [PMID 35271311]; MAPT (IntAct) [PMID 35063084]; MED22 (BioGRID) [PMID 33961781]; MIS18A (IntAct/BioGRID) [PMID 28514442, 33961781]; N4BP2L1 (BioGRID) [PMID 33961781]; NCOA3 (BioGRID) [PMID 21577200]; NINL (BioGRID) [PMID 26485645]; ORC6 (IntAct/BioGRID) [PMID 26186194, 28514442, 33961781]; PDGFD (IntAct/BioGRID) [PMID 28514442, 33961781].
DCTN6 interacts with PLK1 (IntAct) [PMID 23455152]; PMEPA1 (BioGRID) [PMID 28218281]; RAB11A (BioGRID) [PMID 34079125, 37232246]; RIC8A (IntAct/BioGRID) [PMID 28514442]; RPS19BP1 (IntAct/BioGRID) [PMID 28514442, 33961781]; RPS6KA2 (BioGRID) [PMID 33961781]; RPSA (IntAct/BioGRID) [PMID 21988832]; RSPH1 (IntAct) [PMID 35914814]; SEPTIN14 (BioGRID) [PMID 33961781]; SPMIP6 (IntAct/BioGRID) [PMID 26186194, 28514442, 33961781]; TIMM10 (BioGRID) [PMID 33961781]; TWF1 (IntAct) [PMID 20360068]; UBE2M (BioGRID) [PMID 28581483]; UQCRH (IntAct/BioGRID) [PMID 28514442, 33961781]; ZBTB43 (IntAct/BioGRID) [PMID 28514442, 33961781].